Obsessive Compulsive Disorder OCD
Homo sapiens, Enrichr library MAGMA Drugs and Diseases

Set type: genes mapped to variants associated with a trait
Resource: https://github.com/nybell/drugsets/tree/main/DATA/GENESETS

Genes (17):
PPARD FKBP5 ABCB1 HTR2B SLC6A3 HTR2A HTR2C SCN5A CYP3A4 CYP1A2 GSTP1 SLC6A2 CYP2D6 HTR1B DRD1 SLC6A4 TP53
